NuRD complex
Xenopus laevis, Gene Ontology annotations

An approximately 2 MDa multi-subunit complex that exhibits ATP-dependent chromatin remodeling activity in addition to histone deacetylase (HDAC) activity, and has been shown to establish transcriptional repression of a number of target genes in vertebrates, invertebrates and fungi. Amongst its subunits, the NuRD complex contains histone deacetylases, histone binding proteins and Mi-2-like proteins.

Identifier: GO:0016581
Synonyms: NRD complex; nucleosome remodeling and histone deacetylation complex
Parent terms: is a histone deacetylase complex; is a transcription regulator complex; is a CHD-type complex
Aspect: cellular component
Evidence codes: ISS sequence or structural similarity

Genes annotated directly (1):
- rbbp7.L (retinoblastoma binding protein 7 L homeolog): part of, ISS
